Organism: Schizosaccharomyces pombe
Source: PomBase single-locus phenotype annotations

Genes whose perturbation gives this phenotype (1):
- zhf1 (ER zinc importer, CDF family, Zhf1): zhf1delta (deletion, Enzyme assay data) PMID:31239353

Phenotype: increased alkaline phosphatase activity
A molecular function phenotype in which the observed rate of alkaline phosphatase activity is increased.
Identifier: FYPO:0007041
Parent terms: is a increased catalytic activity; is a abnormal alkaline phosphatase activity
